Compounds and their targets, Probes & Drugs
Organism: Homo sapiens
Each line gives the genes, then the name.

METAP2 (covalent; biochemical pActivity 5.1) -> FUMAGALONE
METAP2 (covalent; biochemical pActivity 5.49) -> FUMARRANOL
METAP2 (inhibitor) -> D-Methionine
METAP2 (inhibitor) -> PD008057
METAP2 (inhibitor; biochemical pActivity 5.04) -> PD005360
METAP2 (inhibitor; biochemical pActivity 5.92) -> PD005356
METAP2 (inhibitor; biochemical pActivity 6.56; drug target) -> beloranib
METAP2 (inhibitor; biochemical pActivity 7.27; cellular pActivity 8.36) -> M8891
METAP2 (inhibitor; biochemical pActivity 8.0) -> XMT-1191
METAP2 (inhibitor; covalent) -> PD193787
METAP2 (inhibitor; covalent); MAP2 (inhibitor; covalent) -> FUMAGILLIN
METAP2 (inhibitor; covalent; biochemical pActivity 4.37) -> PD193785
METAP2 (inhibitor; covalent; biochemical pActivity 6.66; cellular pActivity 6.66) -> PD194409
METAP2 (inhibitor; covalent; biochemical pActivity 9.0); MAP2 (inhibitor; covalent) -> TNP-470
METAP2 (inhibitor; covalent; biochemical pActivity 9.4); METAP1 (inhibitor; covalent) -> Ovalicin
METAP2 (inhibitor; drug target) -> ACLIMOSTAT
METC (biochemical pActivity 5.66) -> P-Toluenesulfonyl hydrazide
METG (biochemical pActivity 6.62) -> PD127950
METG (biochemical pActivity 6.65) -> BEDEROCIN
METG (biochemical pActivity 7.8); MARS1 (biochemical pActivity 6.3) -> PD243304
METG (inhibitor; drug target) -> CRS-3123
METTL14 (biochemical pActivity 6.55; cellular pActivity 6.55); METTL3 (biochemical pActivity 6.55; cellular pActivity 6.55) -> UZH1a
METTL14 (biochemical pActivity 8.1); METTL3 (biochemical pActivity 8.1) -> STM3006
METTL14 (biochemical pActivity 8.21); METTL3 (biochemical pActivity 8.21) -> METTL3-IN-1
METTL14 (biochemical pActivity 8.21; cellular pActivity 6.76); METTL3 (biochemical pActivity 8.21; cellular pActivity 6.76) -> STC-15
METTL14 (biochemical pActivity 8.41); METTL3 (biochemical pActivity 8.41) -> UZH2
METTL3 (binding agent) -> WD6305
METTL3 (biochemical pActivity 4.55) -> UZH1b
METTL3 (biochemical pActivity 8.32); POL (biochemical pActivity 4.04); GAG-POL (modulator) -> ELVITEGRAVIR
METTL3 (degrader; biochemical pActivity 6.47; cellular pActivity 6.66); METTL14 (biochemical pActivity 6.47) -> KH12
METTL3 (inhibitor; biochemical pActivity 7.77; cellular pActivity 5.82); METTL14 (biochemical pActivity 7.77) -> STM2457
METTL3 (inhibitor; biochemical pActivity 8.31; cellular pActivity 5.68) -> STM2457
MEX-5 (biochemical pActivity 4.3); TP53 (biochemical pActivity 4.65) -> PD246317
MEX-5 (biochemical pActivity 4.32) -> WAY-297048
MEX-5 (biochemical pActivity 4.49); POS-1 (biochemical pActivity 4.52) -> PD231723
MEX-5 (biochemical pActivity 4.85); POS-1 (biochemical pActivity 4.89); APAF1 (biochemical pActivity 4.47) -> Neutral Red Solution
MEX-5 (biochemical pActivity 4.86); POS-1 (biochemical pActivity 4.84); HTR2A (cellular pActivity 9.6) -> (+)-MDL 105725
MEX-5 (biochemical pActivity 5.38) -> PD227779
MEX-5 (biochemical pActivity 5.76); FFP (biochemical pActivity 4.35); POS-1 (biochemical pActivity 4.6) -> PD231793
MFN2 (activator; biochemical pActivity 8.11) -> compound 13B [PMID: 32506913]
